# Circadian rhythm sleep disorder

Organism: Homo sapiens
Source: Enrichr library PheWeb 2019
Set type: genes mapped to variants associated with a trait
Resource: http://pheweb.sph.umich.edu/

Genes (13):
ABCA13 CRYBB2 CYFIP1 CYP26B1 DGKI NFE2L3 PDE10A PERP PLEKHG1 RBFOX1 RSPO4 SOX6 SPRY4
